Gene set: ADAL(WBbt:0004013)
Species: Caenorhabditis elegans
Database: WormEnrichr library Anatomic Associations WormBase 2018
Set type: genes associated with an anatomical structure

Genes (11):
- cam-1 (Tyrosine-protein kinase receptor cam-1)
- che-7 (Innexin)
- dkf-2 (Serine/threonine-protein kinase dkf-2)
- dop-5 (G-protein coupled receptors family 1 profile domain-containing protein)
- eat-4 (Major facilitator superfamily (MFS) profile domain-containing protein;putative vesicular glutamate transporter eat-4)
- inx-19 (Innexin-19)
- ncr-1 (NPC intracellular cholesterol transporter 1 homolog 1)
- pdf-1 (Pigment dispersing factor homolog pdf-1)
- sax-7 (Fibronectin type-III domain-containing protein;Neuroglian)
- srab-12 (Serpentine Receptor, class AB (class A-like))
- unc-9 (Innexin;Innexin unc-9)
